# Benign neoplasm of central nervous system

Organism: Homo sapiens
Source: DisGeNET, all sources
Class: Neoplastic Process

Score 0.1 to 0.3 (21):
- BMPR1A (bone morphogenetic protein receptor type 1A)
- MSH6 (mutS homolog 6)
- KRAS (KRas proto-oncogene, GTPase)
- EPCAM (epithelial cell adhesion molecule)
- MLH1 (mutL homolog 1)
- MSH2 (mutS homolog 2)
- NOTCH3 (notch receptor 3)
- OCRL (OCRL inositol polyphosphate-5-phosphatase)
- PDGFRB (platelet derived growth factor receptor beta)
- PIK3CA (phosphatidylinositol-4,5-bisphosphate 3-kinase catalytic subunit alpha)
- PMS1 (PMS1 homolog 1, mismatch repair system component)
- PMS2 (PMS1 homolog 2, mismatch repair system component)
- RPS20 (ribosomal protein S20)
- TGFBR2 (transforming growth factor beta receptor 2)
- ADAMTS3 (ADAM metallopeptidase with thrombospondin type 1 motif 3)
- FAN1 (FANCD2 and FANCI associated nuclease 1)
- MLH3 (mutL homolog 3)
- WDPCP (WD repeat containing planar cell polarity effector)
- SEMA4A (semaphorin 4A)
- FAT4 (FAT atypical cadherin 4)
- CCBE1 (collagen and calcium binding EGF domains 1)

UMLS: C0347509
